Organism: Rattus norvegicus
Source: miRDB v6.0
Method: targets predicted by MirTarget, scored from 50 to 100; a score above 80 is most likely real

Predicted targets, score 80 to 90 (44):
- Eef1a1 (eukaryotic translation elongation factor 1 alpha 1)
- Armc8 (armadillo repeat containing 8)
- Stc1 (stanniocalcin 1)
- Zfhx4 (zinc finger homeobox 4)
- Ddx25 (DEAD-box helicase 25)
- Adamts15 (ADAM metallopeptidase with thrombospondin type 1 motif, 15)
- Nexmif (neurite extension and migration factor)
- Gnaz (G protein subunit alpha z)
- Tpgs2 (tubulin polyglutamylase complex subunit 2)
- Zfp275 (zinc finger protein 275)
- Lrpap1 (LDL receptor related protein associated protein 1)
- Speg (striated muscle enriched protein kinase)
- Cep104 (centrosomal protein 104)
- Tsc22d1 (TSC22 domain family, member 1)
- Plppr4 (phospholipid phosphatase related 4)
- Napa (NSF attachment protein alpha)
- Pou1f1 (POU class 1 homeobox 1)
- Kbtbd7 (kelch repeat and BTB domain containing 7)
- Ccdc117 (coiled-coil domain containing 117)
- Zzz3 (zinc finger, ZZ-type containing 3)
- Spo11 (SPO11 initiator of meiotic double strand breaks)
- Ddi2 (DDI proteasomal shuttling factor 2)
- Btg1 (BTG anti-proliferation factor 1)
- Ric3 (RIC3 acetylcholine receptor chaperone)
- Pfkm (phosphofructokinase, muscle)
- Nacc1 (nucleus accumbens associated 1)
- 1700020N15Rikl (RIKEN cDNA 1700020N15 gene like)
- Rabif (RAB interacting factor)
- Igsf10 (immunoglobulin superfamily, member 10)
- Sfrp1 (secreted frizzled-related protein 1)
- Smurf2 (SMAD specific E3 ubiquitin protein ligase 2)
- Synj2 (synaptojanin 2)
- Txk (TXK tyrosine kinase)
- Heyl (hes-related family bHLH transcription factor with YRPW motif-like)
- Hmgb1 (high mobility group box 1)
- Zbtb25 (zinc finger and BTB domain containing 25)
- Msra (methionine sulfoxide reductase A)
- Slco1a4 (solute carrier organic anion transporter family, member 1a4)
- Mkln1 (muskelin 1)
- Chst10 (carbohydrate sulfotransferase 10)
- Spindoc (spindlin interactor and repressor of chromatin binding)
- Pdcd7 (programmed cell death 7)
- Tbcd (tubulin folding cofactor D)
- Pou2f3 (POU class 2 homeobox 3)

Predicted targets, score 90 to 100 (12):
Abcc9, Cops5, Eif2b1, Elavl2, Fat3, Fhod3, Gabarap, Gria4, Grsf1, Klhl29, Tmem65, Ulk2

microRNA: rno-miR-542-3p
